Setophaga petechia: curated Gene Ontology annotations
Source: UniProt-GOA
Evidence codes: ISS sequence or structural similarity

absorption of visible light (biological process, GO:0016038)
- SWS1 (G-protein coupled receptors family 1 profile domain-containing protein): involved in, ISS
- SWS2 (G-protein coupled receptors family 1 profile domain-containing protein): involved in, ISS
